# abnormal development of head

Organism: Xenopus tropicalis
Source: Xenbase phenotype annotations

An abnormal development of the head.

Genes whose perturbation gives this phenotype (2):
- skida1 (SKI/DACH domain containing 1): morpholino injection PMID:17112317
- smad10 (SMAD family member 10): morpholino injection PMID:17112317

Identifier: XPO:0131781
